PMC6317254 F2
Homo sapiens, Enrichr library PFOCR Pathways 2023

Study: PMC6317254
Set type: genes read from a pathway figure of a published paper
Resource: https://pfocr.wikipathways.org/

Genes (18):
- NDUFA10 (NADH:ubiquinone oxidoreductase subunit A10)
- NDUFB10 (NADH:ubiquinone oxidoreductase subunit B10)
- NDUFB4 (NADH:ubiquinone oxidoreductase subunit B4)
- NDUFB4B
- NDUFB4C
- NDUFB7 (NADH:ubiquinone oxidoreductase subunit B7)
- NDUFB9 (NADH:ubiquinone oxidoreductase subunit B9)
- NDUFS2 (NADH:ubiquinone oxidoreductase core subunit S2)
- NDUFS8 (NADH:ubiquinone oxidoreductase core subunit S8)
- SDHA (succinate dehydrogenase complex flavoprotein subunit A)
- SDHB (succinate dehydrogenase complex iron sulfur subunit B)
- SDHC (succinate dehydrogenase complex subunit C)
- SDHD (succinate dehydrogenase complex subunit D)
- SLC25A27 (solute carrier family 25 member 27)
- SURF1 (SURF1 cytochrome c oxidase assembly factor)
- UCP1 (uncoupling protein 1)
- UCP2 (uncoupling protein 2)
- UCP3 (uncoupling protein 3)
